Organism: Homo sapiens
Source: DGIdb

Targets (4):
- JAK1 (Janus kinase 1): inhibitor; ChEMBL, GuideToPharmacology
- JAK2 (Janus kinase 2): inhibitor; ChEMBL, GuideToPharmacology
- JAK3 (Janus kinase 3): inhibitor; ChEMBL, GuideToPharmacology
- TYK2 (tyrosine kinase 2): inhibitor; ChEMBL, GuideToPharmacology

Compound: NEZULCITINIB
